# histone H3K4 acetyltransferase activity

Organism: Rattus norvegicus
Source: Gene Ontology annotations
Aspect: molecular function
Evidence codes: ISO sequence orthology

Catalysis of the reaction: acetyl-CoA + histone H3 L-lysine (position 4) = CoA + histone H3 N6-acetyl-L-lysine (position 4).

Genes annotated directly (1):
- Kat7 (lysine acetyltransferase 7): enables, ISO

Identifier: GO:0044016
Synonyms: histone acetylase activity (H3-K4 specific); histone acetyltransferase activity (H3-K4 specific); histone H3-K4 acetyltransferase activity; histone lysine N-acetyltransferase activity (H3-K4 specific)
Parent terms: is a histone H3 acetyltransferase activity
